Regulator: Rbm39 (RNA binding motif protein 39)
Species: Mus musculus
Database: RegNetwork

Targets (11):
- Hoxa2 (homeobox A2)
- Sertad1 (SERTA domain containing 1)
- Khdrbs1 (KH domain containing, RNA binding, signal transduction associated 1)
- Sf3b1 (splicing factor 3b, subunit 1)
- Rsrc1 (arginine/serine-rich coiled-coil 1)
- Cdk9 (cyclin dependent kinase 9)
- Rnf2 (ring finger protein 2)
- Luc7l2 (LUC7-like 2 (S. cerevisiae))
- Cited4 (Cbp/p300-interacting transactivator, with Glu/Asp-rich carboxy-terminal domain, 4)
- Rac1 (Rac family small GTPase 1)
- Esr2 (estrogen receptor 2 (beta))
